Organism: Homo sapiens
Source: Enrichr library Virus-Host PPI P-HIPSTer 2020
Set type: human proteins that interact, or are predicted to interact, with a virus or viral protein
Resource: http://phipster.org/

Genes (19):
- SUMO2 (small ubiquitin like modifier 2)
- TERF2 (telomeric repeat binding factor 2)
- ATM (ATM serine/threonine kinase)
- BAG3 (BAG cochaperone 3)
- STAT1 (signal transducer and activator of transcription 1)
- EP300 (EP300 lysine acetyltransferase)
- HSPA4 (heat shock protein family A (Hsp70) member 4)
- APP (amyloid beta precursor protein)
- STAT3 (signal transducer and activator of transcription 3)
- CDC42 (cell division cycle 42)
- ESR1 (estrogen receptor 1)
- SRC (SRC proto-oncogene, non-receptor tyrosine kinase)
- VARS1 (valyl-tRNA synthetase 1)
- CTNNB1 (catenin beta 1)
- UBD (ubiquitin like modifier D)
- BRCA1 (BRCA1 DNA repair associated)
- GRB2 (growth factor receptor bound protein 2)
- RAD23B (RAD23 nucleotide excision repair protein B)
- TERF1 (telomeric repeat binding factor 1)

Set: Human betaherpesvirus 5 membrane protein US21 (gene: US21)
